Organism: Mus musculus
Source: miEAA, miRWalk GO mature

microRNAs (4):
- mmu-miR-155-5p
- mmu-miR-15a-5p
- mmu-miR-30e-5p
- mmu-miR-136-5p

microRNA set: GO0072332 intrinsic apoptotic signaling pathway by p53 class mediator
